Organism: Drosophila melanogaster
Source: FlyBase phenotype annotations (phenotypic class, or the anatomical structure affected)

Genes whose perturbation gives this phenotype (7):
- Acf (ATP-dependent chromatin assembly factor large subunit): Acf<1> PMID:14752009
- CycA (Cyclin A): CycA<hs.PK> (ectopic) PMID:9171373; CycA<C8LR1> (ectopic) PMID:9288747
- CycE (Cyclin E): CycE<hs.PR> (ectopic) PMID:9171373
- dup (double parked): dup<a1> (embryonic cycle 16) PMID:15268859; dup<a1> (embryonic cycle 16) PMID:11641279; dup<a1> PMID:10898791; 1 more
- Myb (Myb oncogene-like): Myb<MH107> PMID:12032301
- Rbf (Retinoblastoma-family protein): Rbf<unspecified> (ectopic) PMID:10022834
- rux (roughex): rux<8> (ectopic) PMID:9811590

Phenotype: S phase
